GO term: extracellular matrix disassembly
Species: Bos taurus
Database: Gene Ontology annotations
Description: A process that results in the breakdown of the extracellular matrix.
Identifier: GO:0022617
Parent terms: is a cellular component disassembly; is a extracellular matrix organization
Child terms with annotated genes: basement membrane disassembly (1)
Aspect: biological process
Evidence codes: IBA biological aspect of ancestor; IEA electronic annotation; ISS sequence or structural similarity

Genes annotated directly (4):
- ADAMTS5 (ADAM metallopeptidase with thrombospondin type 1 motif 5): involved in, IEA; ISS
- KLK4 (kallikrein related peptidase 4): involved in, IBA
- KLK5 (kallikrein related peptidase 5): involved in, IBA
- MMP13 (matrix metallopeptidase 13): involved in, IEA; ISS

Genes annotated directly: involved in, IEA (8):
ADAMTS15, EXOC8, FLOT1, KIF9, LAMC1, MMP2, MMP9, SH3PXD2B

Further genes annotated to more specific terms (1):
CTSS
